Gene set: pas-2
Species: Caenorhabditis elegans
Database: WormEnrichr library PPI Hubs BioGRID 2018
Set type: interaction partners of the named gene

Genes (12):
- nsf-1 (Vesicle-fusing ATPase)
- pbs-5 (Proteasome subunit pbs-5)
- Y42H9AR.1 (PDZ GRASP-type domain-containing protein)
- pas-4 (Proteasome subunit alpha type-7)
- adr-1 (A-to-I RNA editing regulator adr-1)
- rpt-5 (26S protease regulatory subunit 6A)
- rpt-4 (putative 26S proteasome regulatory subunit 10B)
- kel-8 (BACK domain-containing protein;BTB domain-containing protein;Kelch-like protein 8)
- thum-1 (THUMP domain-containing protein)
- pas-2 (Proteasome subunit alpha type-2)
- pas-6 (Proteasome subunit alpha type-1)
- spk-1 (Serine/threonine-protein kinase spk-1)
